primary ciliary dyskinesia 15
Homo sapiens, Rat Genome Database disease ontology annotations

A primary ciliary dyskinesia that is characterized by autosomal recessive inheritance with inner dynein arm defect, axonemal disorganization, recurrent respiratory infections and has material basis in homozygous or compound heterozygous mutation in the CCDC40 gene on chromosome 17q25.

Identifier: DOID:0110623
Synonyms: CCDC40-related condition; CCDC40-RELATED DISORDERS; CILD15; primary ciliary dyskinesia 15, with or without situs inversus
Parent terms: is a primary ciliary dyskinesia
Evidence codes: IAGP association of genotype and phenotype

Genes annotated directly (1):
- CCDC40 (coiled-coil domain 40 molecular ruler complex subunit): IAGP from ClinVar; IAGP from OMIM; IAGP from ClinVar PMID:16199547; 5 more
